Organism: Rattus norvegicus
Source: Gene Ontology annotations
Aspect: biological process
Evidence codes: ISO sequence orthology

Genes annotated directly (1):
- Hs2st1 (heparan sulfate 2-O-sulfotransferase 1): acts upstream of or within, ISO

Genes annotated directly: involved in, ISO (4):
Gata3, Nog, Gdnf, Grem1

GO term: ureteric bud formation
The developmental process pertaining to the initial formation of the ureteric bud from the Wolffian duct. This process begins when the bud protrudes from the duct and ends when it is a recognizable bud.
Identifier: GO:0060676
Parent terms: is a mesonephric tubule formation; part of ureteric bud morphogenesis
